# ERBB2-EGFR signaling pathway

Organism: Gallus gallus
Source: Gene Ontology annotations
Aspect: biological process
Evidence codes: IEA electronic annotation

The series of molecular signals initiated by binding of a ligand to an epidermal growth factor receptor (EGFR/ERBB1) on the surface of a cell, followed by transmission of the signal by a heterodimeric complex of ERBB2 and EGFR. ERBB2, which does not bind any known ligand, is activated through formation of a heterodimer with another ligand-activated ERBB family member such as EGFR.

Genes annotated directly: involved in, IEA (6):
- EGF (epidermal growth factor)
- EGFR (epidermal growth factor receptor)
- ERBB2 (erb-b2 receptor tyrosine kinase 2)
- EREG (epiregulin)
- HBEGF (heparin binding EGF like growth factor)
- TGFA (transforming growth factor alpha)

Identifier: GO:0038134
Synonyms: EGFR-HER2 signaling pathway; ERBB2-EGFR signalling pathway
Parent terms: is a epidermal growth factor receptor signaling pathway; is a ERBB2 signaling pathway
